Organism: Mus musculus
Source: CellMarker 2.0
Tissue: Brain
Condition: normal

Marker genes (6):
- Cenpf (centromere protein F): single-cell sequencing (PMID 29727663)
- Pclaf (PCNA clamp associated factor): reported as 2810417H13Rik; single-cell sequencing (PMID 29727663)
- Hmgb2 (high mobility group box 2): single-cell sequencing (PMID 29727663)
- Cdk1 (cyclin dependent kinase 1): single-cell sequencing (PMID 29727663)
- H2ac24 (H2A clustered histone 24): reported as Hist1h2ap; single-cell sequencing (PMID 29727663)
- Top2a (topoisomerase (DNA) II alpha): single-cell sequencing (PMID 29727663)

Cell type: Late activated neural stem cell, Brain
Cell Ontology: CL:0000047
Papers: Single-Cell Transcriptomics and Fate Mapping of Ependymal Cells Reveals an Absence of Neural Stem Cell Function. Cell 2018 (PMID 29727663)
